PMC4165364-13059 2014 406 MOESM5 ESM.xls-Supp Dataset 6-SUPPLEMENTARY DATASET 6 HSPC AML Expr Both Down 259
Homo sapiens, Enrichr library Rummagene signatures

Study: PMC4165364
Set type: gene sets mined from supplementary tables of open-access papers
Resource: https://rummagene.com/

Labelled down (251):
ADAM28, APBB1IP, IFI44, PAPSS1, ZNF274, SIDT1, MDN1, RFTN1, QSOX2, GBP1, CPXM1, ANXA1, TCOF1, SIL1, FURIN, EIF4A2, LMF1, PDLIM1, SPARC, ERG, TASOR2, CDH2, RAP2B, NHERF1, HERC6,
TNIK, NEU1, CDK18, BANK1, IFIH1, IFI30, LTBP3, AOAH, EDEM2, RBM5, CYTIP, NINJ2, ADPRH, LMBR1L, LGALS9C, LMO4, PTK7, PSME1, DPY19L2P1, MDFIC, GAB2, GLRX, BCL9, ARHGEF3, CXXC5,
CRYBG1, SMARCA2, USP36, ETS1, EPSTI1, LMO2, ODC1, HENMT1, UBXN11, LGALS9, IFITM1, MANBA, DHX58, SLC17A9, SP100, PPM1M, SPINT1, SRM, SMARCA4, ARHGAP25, CD82, RUNX3, SMAD1, DPY19L2P2, STAB1,
MBOAT7, SERPINB9, MEST, ZFP36L1, FAH, TAF7, CASP5, ARMH1, ZBTB38, ZNF609, PIK3IP1, FGFR1, DDX39A, NCF2, CTCF, TPMT, CUL1, CD300A, SLC12A6, HSPA1A, TBCD, FGD3, CASP4, PRAM1, MAP3K12,
PRDM8, SGMS1, SLC40A1, ENC1, ME3, PLXND1, SLA, IKZF1, DCHS1, ALCAM, POLE, PLEKHO1, GALNT12, GCA, MIDEAS, CSRNP1, H1-2, ACTR1B, DUSP6, STAP1, RIN3, CCNH, ADGRG5, PARP12, GASK1B,
TIPARP, ABHD4, LIMA1, LGALS3BP, TUBA4A, ZNF395, XPC, IFITM3, PLEKHA5, GBP2, XYLT1, GSN, CDCA7, SPNS3, PTGER2, LSP1, GCLC, ADCY7, RNF130, RAB5B, TFRC, CEP162, CTTNBP2NL, TRIO, RCBTB2,
EBP, RBM4B, SIPA1L3, DEF6, ITPR3, SLC1A3, DIPK2A, MTMR1, NOD2, PLXDC2, ZDHHC2, RBM28, BEND5, NCOA7, NPC2, GBP3, RAI1, FRY, GAB4, ZMIZ1, NUP153, PLCG2, SLC39A4, ARID5B, CD109,
NAGK, CD244, FMNL1, FUCA1, DAB2, MYO1B, ANPEP, PPP1R16B, UBE2L6, MYD88, GMPR, H1-0, RSAD2, SLC46A3, ROGDI, ANKH, GATA2, ZCCHC2, WNK1, DPY19L2, PARP9, PDGFC, IL16, XPO4, MTSS2,
HACD4, DAAM1, GCNT1, TAP1, CMBL, PNN, FGR, FYTTD1, RCSD1, KLHL3, TGIF1, LIG3, LRBA, TAL1, CARS2, MSRB3, ZEB1, AMPD2, PDGFD, NSD1, UNK, RALGAPA2, RNF213, BHLHE40, STAT5A,
PTGER4, DTX3L, UTP20, SERPINF1, FZD6, TENT5A, IFITM2, KIAA1549, ANTXR2, STAT2, BMF, EIF5, NFE2, SMAP2, LGALS9B, CHST2, CCDC69, BIRC6, SPATS2L, SH2D3C, CFH, BLVRA, PLEKHG4, GPX7, EMILIN1,
TRAF5
